Organism: Homo sapiens
Source: Harmonizome dataset JASPAR Predicted Human Transcription Factor Targets 2025
Set type: transcription factor
Association: target gene-transcription factor associations predicted using known transcription factor binding site motifs
Measurement: association by computational motif search

Genes (1101):
AKAP17A H4C15 DDI2 DUSP28 PP2D1 PDE8B SLC39A13-AS1 CD200R1 ZFHX4 LIPI FUNDC2 OR5AR1 CYLC2 ETFRF1 FCRLB COPS2 FAABTP OR4K17 EYS SMARCAD1 OPN1MW3 TAAR8 ETFBKMT SPATA9 MAGOHB
TMEM178A HTR3B PGC ADH7 MEF2C BUB1B-PAK6 OR8I2 GABRA1 H3C7 DOT1L ZRANB1 HTR3E OR4K14 KIF2B GLMN DNAI7 FGF12 EVI5 PRXL2A COBLL1 RBM33-DT HECA OR2L5 OR8U1 YY2
PEX7 GRID2 GOLGA1 ERC2 RGS18 IDO2 NPVF TRPS1 SPTA1 PMEL CYP7A1 ZMPSTE24 ERCC1 OR4C6 TUSC3 L3MBTL1 FCER1A LRRN3 AGR3 OR5I1 DTHD1 SLC9A9 PDK4 MAPRE2 SLC38A1
CD163L1 UBN2 ZNF117 ERV3-1 MRPL48 HYAL4 ZFP37 WASHC4 OR8H2 SNRPN RBMX DUXB GOLGA8N POU2F1 OSTN GRIA1 HRNR EIF3E ELMOD1 FSHB RBMXL2 ELMOD2 GRWD1 PRR20E FABP9
PCDHA6 ITPRID1 RIPOR1 DCTN3 OR6C3 API5 LYG2 SLC25A46 PLN DNAJB6 ERMP1 SLC22A7 CST8 WDR76 MFAP1 OR4L1 ACSS3 NIPSNAP3A CLEC3B UBA3 ETNK1 SLC25A16 CERKL FAM47E-STBD1 TAAR9
TAS2R10 ZNF235 CLDN12 LEKR1 OR4F17 OR8B12 LPAR4 ENTHD1 OOSP1 CASP4 CRISP2 ZNF737 CTIF SUGCT SLC15A5 PMF1-BGLAP BPIFB4 CD163 CUBN ADAM20 KRTAP22-2 OR2AP1 CLCN5 MS4A6E CHCHD2
OR5L1 WDCP OR8D2 KCNMB3 ASB14 AFF3 PITRM1 OR9K2 AGBL5 RPS8 ZNF620 ZNF619 TBCA RBM27 LEFTY1 VPS72 GPC3 CLK4 MAGT1 ZBED3 PLXNA4 MRPL15 CXXC4 NDNF RNF133
OR8H3 GIMAP2 POSTN CMKLR2 PPIAL4E MIPEP NR2F2 SLC9A4 GJE1 FAM216A TRAK2 CRISP3 GPR141 TSLIG1 DLC1 HINT3 THEMIS HLA-DQB2 TSPAN6 ESM1 CAPN7 SCARB1 PRRG4 AKR1C1 MSX2
ZMAT4 NLRP4 GPHRA CPA5 CHGA CEACAM21 PSMC2 PRKG2 REG3A CWC22 PCDHA5 SALL4 NKAPD1 RNASE7 ZNF770 PI3 CARD18 MGA INO80C MIURF DEFB114 EPYC MSR1 OR10K2 KRT222
OPN5 PGAP1 NME9 RFPL4AL1 RFPL4A PREX2 SLC39A12 PCDH10 OR8S1 OMD OR6C2 OR6F1 NAT9 DMAC1 IFNE ZNF701 LRRC19 ADAMTS13 RBP3 AGAP4 FANCC OR4K2 FBXO38 OR4F15 GOLGA8T
GOLGA8H H4C7 SFTA2 EMC2 FIGN CRLF2 ITFG2 WASF2 GMNC SIDT1 ZNF585A MAP3K19 SPRYD4 ZNF536 VWA5A FABP2 MC2R RRAGB KRT39 MDFI TRAPPC3L CLEC17A OCLN NPIPB11 TMPRSS4
SMIM30 PLEKHG7 PTPRQ B3GNT4 USP43 NECAP1 KIAA0408 GOLGA8J KIF20B OXSM PPP1R26 OR10G7 LBX1 SLC5A12 ZNF519 TRIP4 PCLAF ABCB1 CD101 ANKUB1 TBL1X PPIG DEFB130A H2BC4 ALAS2
SENP8 FOXC2 PPP1R3C GYS2 FCRL5 TRPM8 MTIF2 PCDHA4 OR8B4 OR2G6 OR4Q3 COL4A2 OR6N1 ZNF195 CLEC7A HIF1AN KIT SLC26A3 CASP1 PSMA7 POLR1B VEGFD NEBL ARTN DORIP1
OR2T11 MYH4 SPDYE8 EYA4 SLC13A1 TRAFD1 C6orf89 BPIFC TARP APOOL OR4C15 STARD5 GTPBP1 CACNG8 TOX4 SLC25A24 GNG11 SAMD9L GMNN TUT7 LIPK WFDC10A ZFAND2B CYSLTR1 GALNT17
DMAP1 TRIM49D2 PRSS56 NDUFA8 TMEM176B RBL1 VANGL2 ARPP19 UQCRHL ZNF705A BCAS2 FFAR4 MPV17L PLEKHA6 ITGAV OR5V1 GLYATL3 HOOK3 RNF20 PGAP4 MALRD1 SPATA6L COL11A2 IPO7 PSMA4
SOX4 SULT1E1 BRINP2 MS4A1 PCDHA3 FRMPD4 SLC39A14 QPCT PAMR1 ZNF444 TAS2R7 CR2 VLDLR SPC25 CSN1S1 TNPO1 MACROH2A1 NEUROD1 CLEC4A SSU72L6 MPZL3 WDR72 OR1L3 NUDCD1 QSER1
PCDH18 IL15 FAM43B OR5T3 ASB4 DYRK1A TENM3 RHOH ATG12 CSDE1 NFATC4 MACC1 PDE6C ZNF664 KLRC1 KATNAL1 TPBG ASB11 OR51M1 DMXL1 SPAG6 OR5H6 CLDN14 MS4A3 SLCO1B3
LMBRD1 TNFAIP3 STARD3NL CANT1 ACTR10 OR4K13 HSD17B2 PROSER1 MLPH LEMD3 CDC37L1 GET1 KPNA2 AGPAT5 IMMT SLAMF7 IGSF5 OR52A1 DCTN6 GABRG1 YPEL2 NCR2 CCNG1 TNFSF18 SACK1B
PCDHB14 SERPINB11 OR5P3 EVX1 POP5 CTLA4 EPGN TSPAN19 LRRIQ1 DBF4B TMEM218 OR2J1 SCO1 TM9SF4 FSIP2 OR5F1 FABP7 UGT1A3 MRO DBH DUSP12 HOXA4 ARFIP1 OR9I1 FKBP1B
BCAT2 KDM2B UBAP1L TCAF1 GLYAT SLC38A9 OR10X1 TBX19 GAR1 DSCAM TMPRSS2 SS18L2 OR5L2 OSBPL9 FREM2 VSTM4 SHPRH CPNE2 NAPG UGT1A4 DRAM2 TEK MEP1A GJA10 MFN1
TMEM106A EVA1A SNX4 PCDHB11 DEFB105B HIGD1B OR2T35 PAK4 SNX12 KCNJ2 FAM47C SUPT20HL1 FYCO1 GARIN4 FAM177B SHOC2 AASDHPPT METTL21C BCS1L CFHR3 LRRC70 ERCC6L ARB2A TDRKH DNAJB4
OR6Y1 SCP2D1 OR6M1 IL33 PRKG1 DIRAS3 C1GALT1C1L DNM3 ITGA4 OR7A5 OR7C1 MARCHF9 MYH15 OR10K1 MYRFL SYK METTL2B NBPF19 SPATA31F1 UGT2B10 ESCO2 PLA2G2E CRNKL1 RPL38 GPR82
SLC25A44 LYRM7 ARHGEF7 FUBP3 RARS2 ORC3 CORT MAPK6 OR56B2 PRR23D2 STS LYZL1 LUZP2 RNF125 BICRAL ACTBL2 AKAP9 OR5M3 OR11H6 P2RY13 FAM217A ADAM28 OR5K3 MYH1 UGT1A5
PTP4A1 CDKL4 TAF11L7 GPAM ZSCAN30 RAB9A MRPL37 NTPCR PCDHB15 CATSPERB OR6C6 SCN8A COL19A1 OR8D1 TRIM6-TRIM34 PCDHGA10 SEC24C TMEM252 KRTAP15-1 NTRK2 HABP2 TUBGCP5 PNKD ZNF124 EIF4H
OR2T5 GRB14 MARCHF2 OOSP4A SPRY1 ZNF879 NPAT ATM OR8B8 GZMH CALCRL GPR183 CFAP73 OR10G3 OR52B6 HMSD BAZ1A RXFP2 RFPL4B SLC10A5 GABRR2 KITLG RPS7 PRPS1L1 VDAC2
ASIC5 OR6C68 OR9Q2 NEU3 CPA4 NOSTRIN CEPT1 OAZ3 MRPL9 ANKRD44 RPGRIP1L ADCYAP1 KLRK1 IQCJ FMO4 CENPW CAMK2B PCYT1B UCN3 LDHD FGF13 RTRAF CASP14 ARHGAP18 KIAA0825
GLIS3 ZNF410 OR2AT4 CHGB IQCJ-SCHIP1 PCDHB6 RPL3 DRC8 KRT24 OR2B6 MGP OR10AG1 KRTAP8-1 PATE4 TBK1 OR52B4 PPP1R12B COMMD4 ZNF735 LNC-LBCS BMAL2 ACY1 LGALS3 TOGARAM2 SLC2A2
REST TAS2R9 OR14J1 PCDHA10 RNF41 OR14L1 KLHL8 PLPPR5 TMEM126A KRTAP20-4 ASB15 TAS2R3 IL26 CPNE6 KNSTRN PRAMEF26 KBTBD11 MLANA NFE2L1 GUCY2F BLK CRY2 LY6S-AS1 NXT2 NDEL1
SLC24A4 OR7C2 MEST CLEC1B NPIPB12 MAPK4 DKK2 ATP12A OVCH2 TMEM184C GUCY2D TIGAR TAFA2 LRIF1 OR5M10 PCNX4 EHF APBB1IP IMMP1L XPOT LSM8 MRPL1 TJAP1 CEP41 PPP3R1
KRABD5 ADGB MYOM2 PCDHGA1 PPP1R10 SMU1 CLEC9A COX7A2 DGUOK STX17 ABHD5 OR2L13 CCDC7 ARHGEF9 PCDHGB4 TRIM74 C1QTNF2 PKD2L2 CLCN3 IGSF6 HESX1 OR8J3 DSCC1 FPR1 GCNT1
NCK2 SLC38A12 DIDO1 TYRO3 IFI16 RCAN1 OR5K4 VCX3B OR4C3 TLR6 HEXIM2 CNTN5 OR12D3 TMX3 CCDC102B KDM4F MRPS21 ZNF396 VWA2 MED7 ABCA12 CD40LG ARRDC3 PLA2G12B BCAS4
UFM1 KRTAP19-8 PSMB1 CALD1 CCDC172 KBTBD2 PIGA UBQLNL TTC8 RBBP4 GLRX2 WDR41 OR4E2 CHD1L SULF1 AMOTL1 MRPL50 OR8D4 ABCA4 MYOT OR5M11 OR2J2 DGLUCY OR4N2 ASPSCR1
NRXN1 TYK2 IFNAR1 PNN CCDC81 SCYL2 KLB FAM240A SPIRE2 PAGE5 CHIC2 CSRP3 CNTNAP2 MRPS35 ROBO2 UNCX PARP4 CCDC157 SF3A1 EVI2B GHRHR WFIKKN2 MMP12 PAG1 TECTB
OR51T1 LRP12 OR10R2 BRD3OS KLHL41 DTX4 H2AC11 LYRM9 SORBS3 ZNF766 ZNF417 YAP1 AGGF1 DAZL TMOD3 TPX2 OR2L2 DTX3L TCEAL9 PPIAL4D PPIAL4G PPIAL4H SGK3 HEBP1 OR6C70
TBX6 TIPARP GABRG2 PIH1D2 ZBTB6 AANAT ZNF816-ZNF321P ZNF816 BMPER OR9H1 TACC1 RINL PPP4R4 IL31RA PIBF1 CHRFAM7A GALNT15 UGT3A1 UBE2E3 IL5 IQCF1 RPTN GATM AFG2B MUC13
TMEM167B NDFIP2 LAPTM4A GJA8 GPHN ZNF624 UMPS IFI35 MSS51 MAGED2 SPHK1 AP1AR GIMD1 TMEM273 SULT1C3 MIX23 COL4A6 COL4A5 MYH8 ZC3H11B CMTR1 LOC105378220 GKN2 OR56A4 GFRA1
OR1C1 MSN MMP27 A1CF MTFP1 SH3GL2 ANO5 CPED1 ZNF354C VSTM2A RFESD SEC11C IST1 GRAMD2B LINC02610 SLC11A2 MRNIP CELF5 PAPOLG ICE1 OR2A1 GALNT6 AHSP DHRS9 CDC14A
DHRS2 POLR3B STATH NFKBIZ APOBEC1 ROS1 DSG4 OR2A7 SLC22A4 RGS1 CCDC152 ZNF483 INPP1 DEFB130B RBBP5 CCL18 CMSS1 MGAT4C SCIMP ARHGAP33 CTR9 NREP LRRC69 NR3C1 OR5W2
ALDH1L2 S1PR1 RNASEL COPS3 LURAP1L OR51B6 OR4A16 SHLD1 WDR44 HSPA1B RGS21 TRPC7 PELI2 SPRR2E CACYBP USP17L17 USP17L12 USP17L11 USP17L18 DTD1 TLR7 SCPPPQ1 CDADC1 PCDHA1 TRIM64
ANKAR IL36RN ZEB2 PTPMT1 OR8K1 KRT3 RNASE12 SLCO1B1 CHST7 SMARCB1 PCDHA9 RNF185 MYO3A OR4K5 TCEAL7 SLC1A7 KYAT1 B3GALT1 OTOL1 ACRV1 ZFY ENPP4 FAM3C TRIM50 FKBP6
PLPPR4 ZWILCH LRRC3 MNDA KRTAP19-3 IFNA1 ITIH3 SSTR1 RNASE2 ZRANB3 HOXA2 TRPC5OS OR8B3 CETN3 ARMCX5 OR2L3 ACAD10 CDCA4 LIPM ANKRD45 ZMYM4 PEX11G VCX OR4S2 NKAPL
ZBED6 ZC3H11A OR52J3 OR5B21 ITM2B SELENOK SPINT4 CDC16 ETDB RCAN2 XTBD1 PPP1R36 FLCN OR1A2 NAP1L2 OR2I1 TRIM22 FBXL15 PCNX1 SOCS4 NEO1 EFCAB3 RBP1 NBPF4 KCTD11
TTC14 TMPRSS11B ANGPT2 FNDC7 FKBP2 OR10Z1 STX8 CFAP52 OR5T2 ADH1B SLC48A1 P2RY12 FDCSP MRGPRX4 LANCL2 OR6C65 MID2 CNGB3 IFT22 KDM6A RNF182 RASSF6 CR1 SLC26A2 KCTD6
NR4A2 OR1Q1 INVS COQ10B SMC6 FAXC FMC1-LUC7L2 LRRC63 ATP6V1G1 OR10A7 EHHADH CGGBP1 PATE2 ZNF728 PHF5A MUC19 NRAS IMPG1 GNRH1 ZNF300 KRT35 H2AC4 SLC17A3 OR2B2 CADPS2
GLIPR1L2

Set: HOXA5
homeobox A5. In vertebrates, the genes encoding the class of transcription factors called homeobox genes are found in clusters named A, B, C, and D on four separate chromosomes. Expression of these proteins is spatially and temporally regulated during embryonic development. This gene is part of the A cluster on chromosome 7 and encodes a DNA-binding transcription factor which may regulate gene expression, morphogenesis, and differentiation. Methylation of this gene may result in the loss of its expression and, since the encoded protein upregulates the tumor suppressor p53, this protein may play an important role in tumorigenesis. [provided by RefSeq, Jul 2008] (NCBI Entrez Gene Database, 3202)
Link: https://ncbi.nlm.nih.gov/gene/3202
